Organism: Sus scrofa
Source: Gene Ontology annotations
Aspect: biological process
Evidence codes: IEA electronic annotation

Genes annotated directly (1):
- ABCG5 (ATP binding cassette subfamily G member 5): involved in, IEA

GO term: negative regulation of intestinal phytosterol absorption
Any process that stops, prevents, or reduces the frequency, rate or extent of the directed movement of phytosterols into the blood by absorption from the small intestine.
Identifier: GO:0010949
Parent terms: is a negative regulation of intestinal lipid absorption
Regulates: negatively regulates intestinal phytosterol absorption
